# Mucin type O-glycan biosynthesis

Organism: Mus musculus
Source: miEAA, KEGG mature

microRNAs (76):
mmu-miR-669c-5p mmu-miR-1195 mmu-miR-297c-5p mmu-miR-449c-5p mmu-miR-709 mmu-miR-5107-5p mmu-miR-125a-3p mmu-miR-34a-5p mmu-miR-302d-3p mmu-miR-466e-5p mmu-miR-204-5p mmu-miR-139-5p mmu-miR-30e-5p mmu-miR-511-3p mmu-miR-324-3p mmu-miR-34b-5p mmu-miR-26a-5p mmu-miR-297a-5p mmu-miR-466d-5p mmu-miR-302b-3p mmu-miR-743a-3p mmu-miR-1958 mmu-miR-669o-5p mmu-miR-291a-3p mmu-miR-466n-5p
mmu-miR-466i-3p mmu-miR-692 mmu-miR-743b-3p mmu-miR-449a-5p mmu-miR-294-3p mmu-miR-5101 mmu-miR-3059-5p mmu-miR-592-5p mmu-miR-466a-5p mmu-miR-302c-3p mmu-miR-429-3p mmu-miR-449b mmu-miR-362-3p mmu-miR-669n mmu-miR-200b-3p mmu-miR-297b-5p mmu-miR-211-5p mmu-miR-19b-3p mmu-miR-466p-5p mmu-miR-323-5p mmu-miR-872-5p mmu-miR-1930-5p mmu-miR-1187 mmu-miR-3082-5p mmu-miR-201-5p
mmu-miR-7b-5p mmu-miR-1b-5p mmu-miR-295-3p mmu-miR-804 mmu-miR-3473c mmu-miR-1198-5p mmu-miR-3091-5p mmu-miR-298-5p mmu-miR-1952 mmu-miR-759 mmu-miR-466l-5p mmu-miR-343 mmu-miR-3102-5p mmu-miR-9-5p mmu-miR-3089-5p mmu-miR-200c-3p mmu-miR-302a-3p mmu-miR-34c-5p mmu-miR-329-3p mmu-miR-136-5p mmu-miR-466i-5p mmu-miR-665-3p mmu-miR-1199-5p mmu-miR-369-3p mmu-miR-301b-3p
mmu-miR-466k
